# developmental process

Organism: Xenopus laevis
Source: Gene Ontology annotations
Aspect: biological process
Further genes annotated only to more specific terms: 1073
Evidence codes: IEA electronic annotation

A biological process whose specific outcome is the progression of an integrated living unit: an anatomical structure (which may be a subcellular structure, cell, tissue, or organ), or organism over time from an initial condition to a later condition.

Genes annotated directly: acts upstream of or within, IEA (32):
hey1.L, acvr2a.S, znf574.S, acvr2b.S, mast2.S, cul4a.S, ppargc1a.S, ppargc1a.L, acvr2a.L, tbx4.S, bmp6.L, tbx4.L, hey2.L, acvr2b.L, comt.S, znf587.S, bmp7.2.S, socs1.S, tbx5.L, socs1.L, zbtb7b.S, bmp7.2.L, XB5832479.L, hey1.S, XB5832479.S,
comt.2.S, tbx5.S, cul4a.L, rb1.S, zbtb7b.L, bmp6.S, bmp5.L

Identifier: GO:0032502
Parent terms: is a biological_process
Child terms with annotated genes: developmental process involved in reproduction (73); anatomical structure morphogenesis (347); developmental maturation (21); developmental induction (7); anatomical structure arrangement (3); developmental growth (27); anatomical structure formation involved in morphogenesis (171); anatomical structure development (1005); cellular developmental process (403); maintenance of cell number (28)
